Organism: Homo sapiens
Source: miEAA, miRTarBase mature

microRNAs (63):
- hsa-miR-301b-3p
- hsa-miR-330-5p
- hsa-miR-6873-3p
- hsa-miR-4471
- hsa-miR-19b-3p
- hsa-miR-6764-3p
- hsa-miR-6824-3p
- hsa-miR-181b-2-3p
- hsa-miR-6833-3p
- hsa-miR-3074-5p
- hsa-miR-26a-2-3p
- hsa-miR-17-5p
- hsa-miR-7110-3p
- hsa-miR-454-3p
- hsa-miR-26a-1-3p
- hsa-miR-3666
- hsa-miR-593-3p
- hsa-miR-3192-5p
- hsa-miR-4688
- hsa-miR-519c-3p
- hsa-miR-93-5p
- hsa-miR-20a-5p
- hsa-miR-4789-3p
- hsa-miR-619-5p
- hsa-miR-326
- hsa-miR-548t-5p
- hsa-miR-6845-3p
- hsa-miR-376c-3p
- hsa-miR-519a-3p
- hsa-miR-181b-3p
- hsa-miR-4295
- hsa-miR-20b-5p
- hsa-miR-519b-3p
- hsa-miR-653-3p
- hsa-miR-526b-3p
- hsa-miR-301a-3p
- hsa-miR-1292-5p
- hsa-miR-627-5p
- hsa-miR-519d-3p
- hsa-miR-130a-3p
- hsa-miR-29a-5p
- hsa-miR-19a-3p
- hsa-miR-4768-5p
- hsa-miR-6817-3p
- hsa-miR-8059
- hsa-miR-130b-3p
- hsa-miR-1976
- hsa-miR-106a-5p
- hsa-miR-548az-5p
- hsa-miR-924
- hsa-miR-5680
- hsa-miR-7152-5p
- hsa-miR-6743-5p
- hsa-miR-6506-5p
- hsa-miR-106b-5p
- hsa-miR-204-3p
- hsa-miR-6809-3p
- hsa-miR-518c-5p
- hsa-miR-3191-5p
- hsa-miR-4420
- hsa-miR-296-3p
- hsa-miR-4314
- hsa-miR-4646-5p

microRNA set: RBM20
